# acrofrontofacionasal dysostosis 1

Organism: Rattus norvegicus
Source: Alliance of Genome Resources disease annotations
Evidence codes: IEA electronic annotation

An acrofrontofacionasal dysostosis that is characterized by intellectual disability, short stature, hypertelorism, broad notched nasal tip, cleft lip palate, postaxial camptobrachypolysyndactyly, fibular hypoplasia and anomalies of foot structure.

Associated genes (1):
- Pigb (phosphatidylinositol glycan anchor biosynthesis, class B): implicated via orthology, IEA based on PIGB (Hsa)

Identifier: DOID:0060226
Synonyms: acro fronto facio nasal dysostosis; acrofrontofacionasal dysostosis syndrome; AFFN dysostosis; cleft lip-palate with frontonasal dysostosis and postaxial polysyndactyly; polysyndactyly, postaxial, frontonasal dysostosis, and cleft lip-palate; Richieri-Costa-Colletto syndrome
Parent terms: is a acrofrontofacionasal dysostosis
